# somatostatin receptor binding

Organism: Rattus norvegicus
Source: Gene Ontology annotations
Aspect: molecular function
Evidence codes: IPI physical interaction

Binding to a somatostatin receptor.

Genes annotated directly (1):
- Shank1 (SH3 and multiple ankyrin repeat domains 1): enables, IPI with Sstr2 PMID:10551867

Identifier: GO:0031877
Parent terms: is a neuropeptide receptor binding
